Lateral visual area, layer 6b
Mus musculus (genes given as human orthologs), Harmonizome dataset Allen Brain Atlas Adult Mouse Brain Tissue Gene Expression Profiles

Set type: tissue
Association: gene-tissue associations by differential expression of gene across tissues
Measurement: gene expression by in situ hybridization

High expression (663):
ASH1L, PLAUR, GPD2, ELF2, BMP8A, ACTR1B, SRPK1, GXYLT2, PSTPIP2, COL5A1, GNG12, CLDN23, PODN, GMPR2, NBEA, FHIP1B, RGS3, UNCX, L3MBTL3, GPI, LPCAT3, SLC35F1, NUDCD3, PRRT3, LRRC56,
NEURL1B, RYR2, HARBI1, PTK2, JADE3, ZNF593, ZNF648, BNIP1, CNEP1R1, MCM7, NCALD, CIDEC, CPE, LRRC8B, BIRC2, ZBTB33, CAP1, PHF10, IGSF21, POLA2, NAA20, EIF4E, GOSR1, SH3GL3, ZDHHC9,
IRX6, TNPO3, MYO9B, NLRP6, DDX19A, RAB26, CRK, SLC17A5, RPL19, DNAH14, SLC10A7, CNOT6, ATP13A1, EFHD2, OXCT1, C1RL, CCKBR, IRF6, C6orf141, FAM110D, TAF9, LRRIQ4, RTF2, LMBRD2, ZNF652,
RBCK1, PDLIM1, CASP7, FBXL16, RPRM, RELL1, USP10, LYAR, DDX25, MDM4, NR3C1, CSNK1G3, SSMEM1, KIAA1217, TLE4, B3GALT2, AP2S1, DYNLL1, CFAP74, CCN1, TMBIM4, DPY30, KLF5, NEIL3, THBS4,
RBM26, DUSP29, IFITM5, SIRPA, PTCRA, EBAG9, MTX1, TRAPPC3L, ABCA3, ZNF226, ADAM10, SLC30A7, MYL6, F2RL1, ALPK2, ARFGAP3, BAIAP2L2, HNRNPC, CDH26, GALNT9, STK38, NDST1, TIMM21, RNF130, PAFAH1B1,
PGK2, PAWR, ENY2, KLK7, ARHGAP1, TWF2, YRDC, RBM39, FERD3L, SLC8A1, DNAJC8, SSNA1, YKT6, MAP7D1, HOXB3, LARP1, LARP6, ORC6, ATP2A2, RUBCN, LLGL2, DAPK3, MDFIC, NFYB, PURB,
GNPNAT1, TBC1D24, SLC25A21, ADCK1, SYNJ1, KHDRBS3, DDIAS, AFDN, IPMK, OTUB2, BBLN, NRAS, MIOS, SETD3, FEZF2, RAI14, TBX4, ESRP1, LYSET, NIBAN1, GPN1, SYNGR1, CNOT7, OLA1, TCTN3,
RPUSD1, KNSTRN, MTA1, ATAD1, SSPN, C8orf34, EIF3E, GPR21, GMPPB, AFG3L2, SIGLEC10, PLXNA2, PDE1A, RETREG3, RPS2, CSF3R, SLC4A10, MMP16, LHFPL1, IL12B, HSD17B6, ASRGL1, ATRIP, IL9R, PACS1,
ALOX12B, ZAR1, CXCR4, ANKRA2, SETD4, ATP6V1E1, ROS1, POLR1H, XKR7, TRPC4AP, POLR2J, PABPN1L, FAF2, NUB1, CAB39, SYNJ2, RALGAPA1, CYTL1, ARL8B, DTWD1, TCEAL5, RAB4B, HP1BP3, MOV10L1, SEMA3E,
TET3, TAS1R2, RXFP1, CIBAR1, POLR1C, RCSD1, STARD6, CD7, LACTB, ABHD14B, MAP3K21, TRIM59, ZNF560, TRPV6, PRR15, PIBF1, EIF2AK3, SLC41A2, ABCA8, GPKOW, UBE2Q1, MRPL55, F7, MYL1, WDR33,
IFRD2, ZNF236, KRT24, ARF4, UBIAD1, HS3ST2, ADORA1, APH1A, SLX4, DENND4A, TVP23B, MAPK8, AHRR, TRMT9B, CHSY3, PRG2, QTMAN, CRLF1, GRAMD1B, SNX30, GPR61, R3HDM2, RAB20, CDK5R2, BCL2L11,
ZC3H14, RITA1, BIRC3, FEM1A, PEMT, SLC1A5, CA5B, OAZ3, ZP1, XPOT, SDK2, NKAP, PTRH2, CAMK1, GNL3, SLC25A44, HOXA5, GPR161, SPRED2, HCAR1, DLGAP4, DDX54, CREB3, EXTL1, TPM3,
ROR1, FETUB, ARHGAP25, ARHGAP26, DCLK1, AGBL1, OSBPL10, PHF7, P4HA1, SEMA3G, NDEL1, ZC3H12B, EPHA5, HUS1B, ZNF800, OVOS2P, CYB5A, PTK7, BSN, SUGCT, BRAF, JPH4, ACSS3, WDR83, RFC5,
FARP1, PCF11, SLC25A43, SLC35F4, GLIS1, INTS13, RNF103, CYB561D1, PUM1, CACTIN, KLHDC3, USP46, DSN1, GRPR, LIMCH1, YME1L1, BNIP3, CFAP36, SPIB, TIMM17B, CCDC169, CLEC4F, SLC35F3, RNF185, ETV5,
ELL2, RGS12, EPHB6, CPLX3, MAST2, NCKAP1, TFPT, OR1N2, TBCE, MIEF1, NAP1L3, RAB19, VPS26A, RBM15B, CCN2, SERPINA1, GRM3, STRC, SOAT2, SLC2A10, MPDU1, ANAPC7, MET, IER5, ZKSCAN8,
SLC25A36, PSMC3, MTDH, SARS2, TBR1, C12orf57, GTF3C4, PPP4R3B, TMEM38A, CHST6, HRAS, TIMM8B, CDH18, CENPH, IL31RA, MAP3K5, MAPK1, FCHO2, SPHK2, GADD45A, SLC39A11, THOC1, CSRP3, ASXL1, CASP6,
CLDN8, NSL1, HOXD13, EIF3G, RTN4RL2, CAND2, RAB28, UBXN2B, COL4A4, BANF2, PIK3R5, SNX5, JAM3, SHB, LMO4, KCTD17, APBB1IP, PLPP6, TANC2, MDGA2, MRPL50, NPTX1, COBLL1, ZNF428, RAB5B,
CD34, PPID, DHTKD1, POLR3H, PHYHIPL, POLR1D, MSTN, CNTN1, CDRT4, STK10, GPM6A, MBNL2, BCL11A, ARK2C, MRPS33, PBX2, CXorf65, RARS2, BACE1, HEBP1, KCNMB4, MCL1, SH3RF1, ACBD7, FNDC11,
RGS18, MORF4L2, PRSS16, DKK3, CREB3L4, DYDC1, SKAP2, BMP3, KLHL40, PRKCB, SNX12, DPY19L1, RPH3A, MYADM, LDAF1, CEP170B, PRPF38A, ASAP1, API5, PSMA5, ZDHHC21, CYB561A3, EPG5, ZNF317, ALDH1B1,
TNNT3, SCYL1, FNDC3A, TATDN2, TRIB1, ITGB3, COX20, GPR35, UNC13B, HEBP2, MRPL37, CNRIP1, PIP5K1C, PLEKHG5, GAPDHS, RP9, SAA2-SAA4, IFT22, AMPH, MLLT10, SNCA, ORC5, TUT1, ZNHIT2, EPN2,
ADGRG2, BKGD, RTN3, ENDOV, SEPTIN7, PCDHA5, CTSG, CDH11, ZNF281, NR4A3, ATP6V1F, DOK5, TESMIN, SLC39A1, BTBD10, POLR1B, MYSM1, TTC9B, LARP4B, PAIP1, RYK, SLC28A1, KCNV1, SPRY1, CCDC90B,
GPR143, MARCHF9, ATG16L1, MMADHC, CFAP119, LCN12, MEMO1, TRAPPC2L, GOLGA1, CDYL, TMC5, ENTREP2, NOTUM, ADGRA1, SPATA24, CLDN9, LOC101928220, POLR3C, CACNB1, TMEM138, SLC1A1, GNRHR, PGLYRP3, DNASE2B, ABCA6,
SCN4A, PCK2, LMBRD1, MAGEB5, SUPT6H, PSPN, NUCKS1, CCDC39, ROGDI, SLC35C1, MPHOSPH6, TMEM121B, TMEM178A, TENT2, HK1, SLC9A2, CIDEA, FSTL3, SEC63, CYBA, ASCC3, FOXN2, SRR, NSG2, LRFN2,
PABPC5, TIMM10B, INAVA, ARC, CPB1, VOPP1, GNB4, CNNM4, LIMA1, ZDHHC2, SH3GL2, JAZF1, SCMH1, SEC22A, NRP1, FKBP8, USH1C, GNG2, SIKE1, ELK1, TMEM81, GAL3ST3, RXRB, LDB2, CKAP2,
SERINC3, PM20D1, CERS3, IMP4, RERG, SMIM24, CCND1, SLC24A3, TGM5, JAGN1, RBFA, THPO, STARD3, SORCS1, CD8A, TRAPPC6B, MED14, POLI, DAB2IP, AGXT, TMEM98, NDUFAF3, CPOX, BMAL2, FBXL18,
NUP62, PCSK5, RTP4, CDKL5, OLR1, RPL7L1, PRKAG2, MAMSTR, TMA7, IL17RA, PRRG3, CCDC9, EED, DSC1, SLC35B1, BTBD8, THNSL2, PDAP1, PFDN1, EFNA2, CCDC148, NCAPH2, CLEC1B, MBLAC2, TMEM132A,
KIFAP3, SLC2A9, KPNA6, KLHDC2, FANCL, SSU72, XTBD1, RTN1, OR6A2, WDR91, WHR1, PRSS12, PLA2G15

Low expression (671):
MBD4, LAMP2, CDK5R1, GNG7, OR52B2, POLE3, FBXW10, IL13RA1, AP2A1, IL36B, NOP9, HAUS1, SDC4, SLC5A8, GOLPH3L, LRAT, CMA1, CAPN5, PDGFRL, COL8A2, TNIP3, TAS2R40, ANKDD1B, SLC35E1, C5orf46,
FARS2, SIX6, SERP1, PDCD2L, MAPK6, ADAMDEC1, EPYC, RIC8B, PAX2, RAB3IL1, ATP2C1, C3orf52, MBL2, FFAR4, SEC24C, SLC30A10, GPR119, HACL1, SMU1, KRCC1, RASIP1, FBXO28, ZSCAN10, MAP7D3, GLB1L,
POC1B, KDF1, C20orf141, GLRA1, KLK10, CMPK2, DHRS9, CFAP161, CRYBA2, UBLCP1, MROH6, ADAT1, RBM27, RPL12, ZBTB5, ITIH5, TSPAN8, LOC102723903, MSS51, NXNL2, H1-8, ZBTB49, EBP, COL4A5, TMEM53,
PLCE1, IMPG2, PTTG1IP, EVA1A, SLC2A3, TRIM68, TRPM3, CAPN9, OR10C1, PLD5, NFATC1, C1GALT1, TKT, TRIM31, DNAJB4, PCOLCE2, TCL1A, TMEM17, BMP6, AMACR, TTPA, CEP164, LCA5L, FGF18, EXOC3L2,
PEX3, TNFSF13B, TMEM145, PDIK1L, IL17RC, SPMAP2L, GJB5, ZNF217, PAQR6, DSCC1, DERL3, SERPINH1, PRDM6, PPY, MTHFD2, CFAP263, EZH1, EFEMP1, CCNO, TAF15, MESD, MARCHF3, LONP2, KLRG2, ISYNA1,
KYAT1, KIRREL2, HVCN1, SMIM3, EBF3, GLI1, DYNLT2B, MZT2A, IGFBP7, SMPX, FXYD4, TLN1, SERPING1, FAM184A, OR2AG1, RFX3, PARP12, GP1BA, GTPBP10, PLPP4, NPFFR2, SPP1, MTM1, CYP1B1, FAM20C,
CREBZF, PPP4C, CDR2, SLC12A8, GSTCD, GPR183, SFTPC, RAB13, ZC3H11D, SH2D4A, CELA1, CFD, OR51T1, CBLIF, LPAR6, KDM4B, SLC7A6, ANGPTL4, TVP23A, LYSMD3, SLC38A10, CTNS, TREX1, BSND, DPP6,
RNF216, TMEM260, NINL, F2RL3, PCBD1, HDAC11, TRIM26, TCHP, TTF2, CMTM8, TXNRD3, OVCA2, CLPSL2, DPY19L4, BTBD16, HNF4G, PPP2R2C, FKBP9, KIAA2013, CHST7, SLC25A34, SHE, RHOC, CACNA1C, MACROD1,
ENKUR, ILF3, LRRC14B, APOOL, RUSF1, RPRD1A, PABPC4, CYP2C9, REPS1, ELOVL3, GALM, CITED1, RIT1, LINGO4, LIPT2, SLC33A2, PPARGC1A, SPAG7, FZD1, FAM221B, LRRC20, MXRA8, SRPRB, ZIC5, POU2AF2,
RTL8C, SLAMF7, ZBP1, SLC39A2, TMEM218, KIAA0040, ZNF263, SCN10A, UNG, C1orf174, SMG9, EVI2B, HYAL4, PLP2, MIP, MUM1, CPSF1, MTERF3, PTHLH, STYXL1, LTBR, CACNA2D3, SHKBP1, FRRS1, PPP2R5B,
NFE2, EXOSC1, SLC25A27, FAM163A, IGFBP2, PPP4R1, ZNF687, CHD6, NAA80, MARCHF10, ZNF182, CSDC2, TEX46, CEP63, CADM3, OR1M1, RAD51D, ELOVL4, TSN, B3GNT2, ITIH2, ALS2CL, ERLIN1, FMN1, BPIFA3,
MRRF, SLC35A3, SLC25A18, HGS, HTR2B, CHAF1A, TRIM36, TMPRSS5, NEK6, TMCO1, UBN2, BBC3, EEF1D, MMP3, CCL24, NUP93, MACROD2, BBS2, P2RY1, TSSK1B, EXOSC3, PP2D1, MTSS1, MARCHF8, ISLR,
PDIA6, TKTL1, FLT1, SOD3, LYZ, TAS1R3, SMAD6, PACRGL, NLRP3, BRIX1, ZNRF4, MS4A7, TMEM204, MRPL4, CCND3, MOSMO, RAD51AP1, TNFSF14, UBA7, HOXC9, PDGFRB, CCDC47, TSR2, NALCN, CRISPLD2,
GRM6, TRNT1, PCSK1N, S1PR2, CIITA, REC8, OC90, ART4, TMEM150B, TIFAB, LRCH1, TAFA5, EIF6, MYOC, RAB3GAP2, CHRNA3, HOOK3, RASSF9, AAMP, GALNT15, CMKLR2, PROM2, DOCK11, H2BC4, NDNF,
FAM217B, NSG1, VCL, DNAJC11, TRIP11, RPS26, PGLYRP2, STPG4, SDCBP2, COP1, REEP4, TMEM185B, SLC34A1, IDUA, CUL7, ARRDC5, NANOS3, CSNK2A1, CPED1, ALDH16A1, TCF7L1, FEZ1, LRRN2, INKA1, TRIM47,
PIP5K1B, NDUFB2, TRIM2, WDFY3, ADHFE1, CHPT1, TRIM9, MKNK1, ALPK3, GKAP1, SYCP2, ARHGAP21, DHRS13, TM9SF4, CACUL1, CIMAP1A, FGFBP3, CD247, EIF4A3, RIT2, PKD1L2, MPST, TOP3A, BEND3, ZDHHC19,
ZNF275, DPF3, CHRNE, INCA1, ARRB2, DFFA, ANXA2, FAM89B, LRP2BP, MSANTD3, PKIG, LGALS3, CTSS, TMEM168, VGLL1, TST, VWA8, TCP11X2, ARL6IP6, CD302, PPP2R1A, SALL4, TEX11, CRAMP1, HDAC10,
SGMS1, ZBTB7B, KCNH2, HGH1, RFC4, CCDC51, PLD2, ZNF205, FBXO5, SNAPC4, PAH, GARS1, GHDC, TXNDC2, HAUS4, FRS2, IL1R1, HPCAL1, UGT2A3, CHORDC1, NOS2, CA8, FASTKD1, ZFHX3, CHD7,
DECR1, ISCU, LAIR1, CANX, STK36, CFH, STK31, HAUS3, CAMK2D, NIM1K, FCGBP, SOX13, PI15, COL13A1, BNC2, AUH, OR4N5, EPCIP, BCL2L1, MEGF11, MAB21L2, LARS2, KBTBD3, TAS2R60, MAPKBP1,
SLC9A8, MIMS1, ABCC12, MAGED1, RFX1, PRRX2, ATP11C, GAS1, PPM1N, KRT36, GOLGB1, NFATC2, PAPPA, EGFL6, ATP1A4, PRDM14, IER3IP1, UPF1, ENAH, GPN3, SRP72, SLBP, ZNF276, KCNQ1, MAVS,
TNRC6A, RENBP, ECE2, KRT27, EIF5, FASTKD3, ANO6, SPATA20, UBXN10, CD200, KCNIP1, RAD9A, LRIG3, ST6GALNAC2, GABRG1, FAM50A, ANO1, CD14, PPL, IL2RA, DTWD2, PIAS2, NQO2, FHIP2A, ROPN1L,
KRT81, KANK3, CCDC42, TLE5, RAD51B, HLX, CHRM5, SERPINE2, PRCC, PTX4, SLC23A3, BMPR1B, BCLAF3, HELB, DHDDS, RPAIN, AVPI1, NRIP2, WDR54, MARK4, PLEKHA8, TESPA1, POLR2B, PCGF2, SLAIN1,
ODR4, C1QTNF3, TAS2R1, STON1, AHCYL2, ANXA5, SMTN, TM2D2, NHSL1, PANX3, CFTR, HEMGN, ENOX2, ATP6V0E2, UPK2, REG1B, SEPHS2, LIPH, FBXO8, OR10V1, PCYT1A, METRN, TJP3, TNS2, PRPSAP2,
GRAP2, LOC100507656, ZFAND5, DRAM2, APC2, PRRC2C, MRPS11, ADH7, SLC25A32, ANKRD33, PRSS41, MLF1, RASSF8, IFNGR1, EPAS1, FERMT3, GCM1, REEP5, MED8, CPSF2, PRRG4, PLEKHG2, ADD1, OSTM1, MASP2,
VSIG10, RGS10, FTCD, STRA13, CD86, IQSEC3, VARS1, DSE, PAPOLB, NOX1, GIMAP1-GIMAP5, BANF1, P4HB, DIO1, MGP, TCN2, RTL3, PEAR1, ISG20, CENPI, GPRIN2, TMED10, NAP1L5, ZNF622, NEURL3,
ZNF251, ASF1A, MDGA1, NAA30, PENK, PARVA, CHGA, UGT2B28, LILRA5, TAF6, EFHC2, LAP3, WASF1, ARMH4, DGAT1, FABP12, CPTP, CCNB2, SLC8A3, COX16, VWCE, SAMHD1, ZSCAN29, PNP, TIRAP,
CCDC177, ADGRE5, NUDCD2, TSPO, EYA3, TOM1L1, P2RX5, WDFY1, MORN3, SLC9A1, SURF4, GMNC, MANSC4, TOR1B, LRIG1, STEAP3, SUFU, MMP2, IZUMO1, NAALADL2, GRIA4
